Organism: Homo sapiens
Source: Enrichr library Rare Diseases AutoRIF ARCHS4 Predictions
Set type: genes associated with a disease
Resource: https://amp.pharm.mssm.edu/geneshot/

Genes (200):
PTPRF, CCDC9, DHX37, SFN, PCDH1, HNRNPA2B1, HNRNPD, CDC42BPB, MUC7, SLC2A3, TENT5B, JUP, SFPQ, CYP2S1, VCP, AP2A1, STRN4, ATXN7L3, EP400, BCL9L, BRD2, NASP, TMEM184B, BICD2, LARGE2,
JARID2, SPRR3, CTB-50L17.10, G3BP2, ERF, HNRNPM, EPHB4, TRRAP, U2AF2, PRRC2A, PLCB3, VAV2, UPF1, FZD7, UBTF, CDH3, RCC2, FSCN1, APP, PPL, LMNB1, CSNK1G2, FBXL19, ARHGAP35, SLC22A23,
MUC21, LIN28A, NFE2L1, ACVR2B, LMNB2, SEPHS1, DBN1, PABPC1, TMEM63B, SPRR2A, PTBP1, GTF3C1, HS6ST3, DDR1, RP11-804H8.5, TRIM28, SPRR2D, PRRC2B, PTPN23, LARP1, FAM120B, HS6ST1, NOTCH1, N4BP3, LOC102724560,
DAG1, C13orf42, SREBF2, ARHGEF34P, SERBP1, MINK1, DAB2IP, GRHL3, ILF3, CGNL1, ATXN2L, EPHA1, TKTL1, SCAF1, MYH10, LRRN1, HHLA1, GPR107, RP11-93I21.2, L1TD1, SOX13, PELP1, SLC7A1, LRRK1, TAF15,
SDC1, SUPT6H, SPINK5, EP300, BRWD1, TKT, PODXL, POLR2A, RCOR2, KRT78, ESRP1, FUS, REXO1, PLCG1, SPRR1B, HNRNPUL1, ILRUN, PHRF1, CLDN6, FUBP3, WWC2, PLXNA1, CNFN, SEC16A, ABHD12B,
VRTN, SEMA6A, CNOT12, NACC1, PTPRK, ASAP1, LSR, LRRC8A, NCOR2, SRCAP, PRR12, RANGAP1, TEAD2, IQCK, BSG, HYOU1, COL17A1, KDM5C, HNRNPA3P6, SPINT1, STK35, SEMA4B, LSM14A, POU5F1, DSC2,
KLK13, BRPF3, HCFC1, CARM1, SACK1H, EIF4G1, CAPN1, TCF20, PGAP6, STK24, RNF44, EAF1, PTK7, NECTIN1, SACK1G, EIF3A, SETD1A, CIC, F11R, SNX25, SAFB, GPC4, GLYR1, ZSCAN10, TJP1,
SALL2, ULK1, AP3D1, CNOT3, CDH1, PBX2, MEX3D, EFCAB7, DIDO1, NSD1, KHSRP, UBA1, SMARCC1, SKI, DNMT3B, BCAR1, TOMM70, PHC1, CRNN, KIAA1549L, GATAD2A, CCAR2, ZCCHC14, INTS1, TRIM71

Set: Nystagmus myoclonic
